140 min post first-cleavage Ce
Caenorhabditis elegans, WormBase development annotations

The time period encompassing the 140th minute post first cleavage at 20 Centigrade with respect to Sulston's lineage tree.

Identifier: WBls:0000251
Parent terms: is a occurrent; is a C. elegans life stage occurring during gastrulation; part of gastrulating embryo Ce

Genes expressed at this stage: WBPaper00040986 (68):
alr-1, aptf-4, attf-2, B0310.2, cdc-5L, ceh-21, ceh-27, ceh-32, ceh-36, ceh-43, cnd-1, cwn-1, die-1, dve-1, egl-27, elt-7, end-3, eor-1, F16B12.6, F38C2.7, fkh-4, glp-1, his-72, hlh-1, hlh-26,
hmg-1.2, hmg-11, hnd-1, hsp-3, isw-1, lin-1, lin-13, lin-39, lir-2, lsy-27, med-2, mep-1, mir-57, mml-1, moe-3, myrf-2, nhr-2, nhr-25, nhr-57, pal-1, pbrm-1, pes-1, pha-4, R144.3, ref-1,
sdc-2, sdz-28, sdz-38, sea-1, skr-8, sma-9, sup-37, swsn-7, T22C8.3, tbx-11, tbx-35, tbx-37, tbx-38, tbx-8, tlp-1, tps-2, unc-130, ZK185.1
